Organism: Drosophila melanogaster
Source: FlyBase gene groups

Members (3):
- AGO1 (Argonaute-1)
- Dcr-1 (Dicer-1)
- loqs (loquacious)

Gene group: Mirna risc loading complex (miRLC)
Identifier: FBgg0001551
Parent terms: subgroup of Risc loading complexes (RLC)
